Bcl3/NF-kappaB2 complex
Rattus norvegicus, Gene Ontology annotations

A protein complex containing one Bcl protein and one or more copies of NF-kappaB2; formation of complexes of different stoichiometry depends on the Bcl3:NF-kappaB2 ratio, and allow Bcl3 to exert different regulatory effects on NF-kappaB2-dependent transcription.

Identifier: GO:0033257
Synonyms: Bcl3-p52 complex
Parent terms: is a I-kappaB/NF-kappaB complex
Aspect: cellular component
Evidence codes: IEA electronic annotation; ISO sequence orthology

Genes annotated directly (2):
- Bcl3 (BCL3, transcription coactivator): part of, ISO
- Nfkb2 (nuclear factor kappa B subunit 2): part of, IEA; ISO
